Organism: Homo sapiens
Source: Gene Ontology annotations
Aspect: cellular component
Evidence codes: IDA direct assay

Genes annotated directly (5):
- EIF5A (eukaryotic translation initiation factor 5A): located in, IDA PMID:12210765
- BICD2 (BICD cargo adaptor 2): located in, IDA PMID:20386726
- XPO1 (exportin 1): located in, IDA PMID:12210765
- RANBP2 (RAN binding protein 2): located in, IDA PMID:20386726
- TNPO3 (transportin 3): located in, IDA PMID:31192305

GO term: annulate lamellae
Stacks of endoplasmic reticulum (ER) membranes containing a high density of nuclear pores, thought to form from excess nuclear membrane components, that have been described in a number of different cells. Annulate lamellar membranes are continuous with and embedded within the ER.
Identifier: GO:0005642
Parent terms: is a membrane; part of nuclear outer membrane-endoplasmic reticulum membrane network
